Organism: Homo sapiens
Source: Harmonizome dataset GO Cellular Component Annotations 2023
Set type: cellular component
Association: gene-cellular component associations from curated gene annotations
Measurement: association by literature curation

Genes (558):
ABITRAM, ABL1, ACAD9, ACADM, ADAM22, ADCY2, ADCY8, ADCYAP1, ADCYAP1R1, ADGRB1, ADGRL1, ADGRL2, ADGRL3, ADORA1, ADORA3, ALCAM, ALDH1A1, ALS2, AMIGO1, ANK1, ANK2, ANK3, ANKRD27, ANKS1A, APEX1,
APOD, APOE, APP, ARHGAP44, ARHGEF15, ARHGEF7, ATCAY, ATF4, ATOH7, ATP13A2, ATP1A3, ATP1A4, ATP7A, ATXN10, AVIL, AZIN2, BAG2, BBS2, BBS7, BIN1, BNIP3, BOC, BRINP2, BRINP3, BSN,
C4A, CADM1, CALB1, CALB2, CALCR, CAMK2A, CAMK2B, CAMK2D, CAMK2G, CAPN2, CCK, CCR2, CCSAP, CD200, CD2AP, CDC42, CDH13, CDH2, CDK5, CDK5R1, CDK5R2, CHAT, CHRFAM7A, CHRM1, CHRM2,
CHRM3, CHRM4, CHRM5, CHRNA1, CHRNA10, CHRNA2, CHRNA3, CHRNA4, CHRNA5, CHRNA6, CHRNA7, CHRNA9, CHRNB1, CHRNB2, CHRNB3, CHRNB4, CHRND, CHRNE, CHRNG, CIB1, CLDN11, CLN3, CMKLR2, CNIH3, CNIH4,
CNTF, CNTN1, CNTN2, CNTN4, CNTN5, CNTN6, CNTNAP2, COBL, COMT, CPEB1, CPEB2, CPEB3, CPEB4, CPNE6, CPT1C, CRHBP, CRHR1, CRHR2, CRIPT, CTNNA2, CX3CR1, CXADR, CYFIP1, CYFIP2, CYP46A1,
DAB2IP, DBN1, DCTN1, DCX, DHX36, DHX8, DIP2B, DLG1, DLG2, DLG3, DLG4, DNER, DOCK7, DRD2, DRD4, DSCAM, DSCAML1, DTNBP1, DVL1, DYRK1A, ELAVL4, ELFN1, EMB, EPHA10, EPHA3,
EPHA4, EPHA5, EPHA6, EPHA7, EPHA8, EPHB1, EPHB2, EPHB3, EPHB6, FAM107A, FARP1, FBXO7, FBXW11, FEZ1, FEZ2, FGF13, FMR1, FRMD7, FXR1, FXR2, FYN, FZD4, GABRA1, GABRA2, GABRA3,
GABRA4, GABRA5, GABRA6, GABRB1, GABRB2, GABRB3, GABRD, GABRE, GABRG1, GABRG2, GABRG3, GABRP, GABRQ, GABRR1, GABRR2, GABRR3, GARS1, GCHFR, GHRL, GHSR, GIT1, GLRA1, GLRA2, GLRA3, GLRB,
GNA12, GPER1, GPHN, GPM6A, GPR149, GRIA1, GRIA2, GRIK3, GRIN1, GRIN2B, GRIN3A, GRM2, GRM3, GRM7, GRP, GSK3A, GSK3B, HCN1, HCN2, HCN3, HCN4, HDAC6, HEPACAM, HMCN2, HOMER1,
HOMER2, HOMER3, HRH2, HRH3, HRH4, HSPA8, HTR1A, HTR1B, HTR1D, HTR1E, HTR1F, HTR2A, HTR2B, HTR2C, HTR3A, HTR3B, HTR3C, HTR3D, HTR3E, HTR4, HTR5A, HTR6, HTR7, HTT, IGF1R,
IGHMBP2, IGSF9, IGSF9B, IL1RAPL1, INPP5A, INPP5K, INSR, INSRR, IQGAP1, KCNA1, KCNA2, KCNA3, KCNA4, KCNB1, KCNB2, KCNC1, KCNC2, KCNC3, KCNC4, KCNE3, KCNN1, KCNN3, KCNN4, KIF13B, KIF17,
KIF1A, KIF1B, KIF1C, KIF3B, KIRREL3, KISS1, KLHL1, KLHL14, KNDC1, KPNA1, L1CAM, LDLRAP1, LIMK1, LLGL1, LRP2, LRP4, LRRK2, LRRTM1, MAGEC2, MAGI2, MAP1A, MAP1B, MAP1S, MAP2, MAP4,
MAP6, MAP7, MAP9, MAPK8, MAPK8IP3, MAPT, MARK1, MARK2, MARK3, MARK4, MAST1, MCHR1, MCRS1, MICALL2, MLPH, MME, MPST, MTMR2, MUL1, MYO1D, MYO5A, MYOT, MYPN, NCDN, NCOA2,
NEFH, NEFL, NEFM, NELL1, NELL2, NEXN, NF1, NFASC, NLGN1, NLGN4X, NMB, NPBWR1, NPBWR2, NPFF, NPTX1, NPY1R, NPY4R, NPY4R2, NPY5R, NPY6RP, NR1D1, NRCAM, NRSN1, NRSN2, NSG1,
NSG2, NSMF, NTRK1, NTRK2, NTRK3, OLFM1, OMP, OPA1, OPRD1, OPRK1, OPRL1, OPRM1, P2RY1, PACRG, PAFAH1B1, PAK1, PALLD, PARK7, PCLO, PCSK1, PDYN, PENK, PEX6, PGRMC1, PHAF1,
PI4K2A, PICK1, PINK1, PLK2, PLPPR1, PNLIPRP2, PNOC, PPP1R9A, PPP1R9B, PPP2R1A, PPT1, PRKAA1, PRKAA2, PRKCG, PRKN, PRLHR, PRNP, PRPH, PRSS12, PSEN1, PSMD10, PTEN, PTGDR2, PTGS1, PTGS2,
PTK2B, PTK7, PTPRO, PTPRS, RAB13, RAB17, RAB27A, RAB39B, RAB3A, RAB5A, RAC3, RACK1, RAPGEF2, RASGRF1, RBM3, RELN, RET, RGS11, RGS12, RGS14, RGS6, RGS7, RGS7BP, RGS8, RGS9,
RGS9BP, RHOC, RIC3, RIN3, RIT2, RNF40, RNF6, ROBO1, ROBO3, ROBO4, RPH3A, RPL28, RPS6, RTN1, RTN3, RTN4, RTN4R, RTN4RL2, RUFY3, SACS, SAMD14, SARM1, SCGN, SCN10A, SCN11A,
SCN2A, SCN8A, SCN9A, SEMA3A, SEMA6A, SEPTIN14, SEPTIN3, SEPTIN4, SETX, SHANK1, SHANK2, SHANK3, SHTN1, SKOR1, SLC12A2, SLC12A5, SLC17A6, SLC18A2, SLC1A1, SLC1A3, SLC30A3, SLC32A1, SLC38A7, SLC4A10, SLC4A8,
SLC5A7, SLC6A1, SLC6A2, SLC6A3, SLC6A4, SLC6A6, SLC8A1, SLC8A2, SLC8A3, SLC9A5, SMN1, SMO, SNAP25, SNCA, SORBS2, SPACDR, SPAST, SPG11, SPTBN4, SRCIN1, SSNA1, SSTR1, SSTR2, SSTR3, SSTR4,
SSTR5, STAT1, STAU1, STMN1, STMN2, STMN3, STMN4, STMND1, STRN, STRN3, STRN4, STX1A, STX3, SYAP1, SYP, SYT1, SYT11, SYT2, SYT4, SYT5, SYT7, SYT8, TAOK2, TDO2, TENM1,
TENM2, TENM3, TENM4, TGFB2, TH, TMEM108, TMEM185A, TMEM222, TMEM266, TMIGD1, TNFRSF25, TPH1, TRAK1, TRAK2, TRAPPC4, TRIM9, TUBB3, UBB, UHMK1, UNC13A, UNC80, USH1G, VAMP2, VAMP7, VIM,
VIP, VSTM5, WFS1, ZACN, ZFYVE27, ZNF385A, ZPR1, ZWINT

Gene set: neuron projection
A prolongation or process extending from a nerve cell, e.g. an axon or dendrite. (Gene Ontology, GO_0043005)
Link: http://amigo.geneontology.org/amigo/term/GO:0043005
